iModulon: fnr-1 iModulon
Species: Salmonella enterica Typhimurium LT2
Database: iModulonDB, dataset core
Regulator: fnr
Category: Uncharacterized
Overlap with the known regulon: precision 5%, recall 38%
Method: independent component analysis of an RNA expression compendium
Expression variance explained: 2.11%

Member genes:
- rpsB (STM0216): 30S ribosomal subunit protein S2 [Translation, ribosomal structure and biogenesis]
- tsf (STM0217): protein chain elongation factor EF-Ts [Translation, ribosomal structure and biogenesis]
- rplS (STM2673): 50S ribosomal subunit protein L19 [Translation, ribosomal structure and biogenesis]
- trmD (STM2674): tRNA (guanine-7-)-methyltransferase [Translation, ribosomal structure and biogenesis]
- rimM (STM2675): 16S rRNA processing protein [Translation, ribosomal structure and biogenesis]
- rpsP (STM2676): 30S ribosomal subunit protein S16 [Translation, ribosomal structure and biogenesis]
- rbfA (STM3285): ribosome-binding factor [Translation, ribosomal structure and biogenesis]
- infB (STM3286): protein chain initiation factor IF-2 [Translation, ribosomal structure and biogenesis]
- rpsI (STM3344): 30S ribosomal subunit protein S9 [Translation, ribosomal structure and biogenesis]
- rplM (STM3345): 50S ribosomal subunit protein L13 [Translation, ribosomal structure and biogenesis]
- rplQ (STM3414): 50S ribosomal subunit protein L17 [Translation, ribosomal structure and biogenesis]
- rpoA (STM3415): RNA polymerase, alpha subunit [Transcription]
- rpsD (STM3416): 30S ribosomal subunit protein S4 [Translation, ribosomal structure and biogenesis]
- rpsK (STM3417): 30S ribosomal subunit protein S11 [Translation, ribosomal structure and biogenesis]
- rpsM (STM3418): 30S ribosomal subunit protein S13 [Translation, ribosomal structure and biogenesis]
- secY (STM3420): preprotein translocase of IISP family [Intracellular trafficking, secretion, and vesicular transport]
- rplO (STM3421): 50S ribosomal subunit protein L15 [Translation, ribosomal structure and biogenesis]
- rpmD (STM3422): 50S ribosomal subunit protein L30 [Translation, ribosomal structure and biogenesis]
- rpsE (STM3423): 30S ribosomal subunit protein S5 [Translation, ribosomal structure and biogenesis]
- rplR (STM3424): 50S ribosomal subunit protein L18 [Translation, ribosomal structure and biogenesis]
- rplF (STM3425): 50S ribosomal subunit protein L6 [Translation, ribosomal structure and biogenesis]
- rpsH (STM3426): 30S ribosomal subunit protein S8, and regulator [Translation, ribosomal structure and biogenesis]
- rpsN (STM3427): 30S ribosomal subunit protein S14 [Translation, ribosomal structure and biogenesis]
- rplE (STM3428): 50S ribosomal subunit protein L5 [Translation, ribosomal structure and biogenesis]
- rplX (STM3429): 50S ribosomal subunit protein L24 [Translation, ribosomal structure and biogenesis]
- rplN (STM3430): 50S ribosomal subunit protein L14 [Translation, ribosomal structure and biogenesis]
- rpsQ (STM3431): 30S ribosomal subunit protein S17 [Translation, ribosomal structure and biogenesis]
- rplP (STM3433): 50S ribosomal subunit protein L16 [Translation, ribosomal structure and biogenesis]
- rpsC (STM3434): 30S ribosomal subunit protein S3 [Translation, ribosomal structure and biogenesis]
- rplV (STM3435): 50S ribosomal subunit protein L22 [Translation, ribosomal structure and biogenesis]
- rpsS (STM3436): 30S ribosomal subunit protein S19 [Translation, ribosomal structure and biogenesis]
- rplB (STM3437): 50S ribosomal subunit protein L2 [Translation, ribosomal structure and biogenesis]
- rplW (STM3438): 50S ribosomal subunit protein L23 [Translation, ribosomal structure and biogenesis]
- rplD (STM3439): 50S ribosomal subunit protein L4 [Translation, ribosomal structure and biogenesis]
- rplC (STM3440): 50S ribosomal subunit protein L3 [Translation, ribosomal structure and biogenesis]
- rpsJ (STM3441): 30S ribosomal subunit protein S10 [Translation, ribosomal structure and biogenesis]
- fusA (STM3446): protein chain elongation factor EF-G [Translation, ribosomal structure and biogenesis]
- rpsG (STM3447): 30S ribosomal subunit protein S7 [Translation, ribosomal structure and biogenesis]
- rpsL (STM3448): 30S ribosomal subunit protein S12 [Translation, ribosomal structure and biogenesis]
- rplK (STM4149): 50 S ribosomal subunit protein L11 [Translation, ribosomal structure and biogenesis]
- rplA (STM4150): 50S ribosomal subunit protein L1 [Translation, ribosomal structure and biogenesis]
- rplJ (STM4151): 50S ribosomal subunit protein L10 [Translation, ribosomal structure and biogenesis]
- rplL (STM4152): 50S ribosomal subunit protein L7/L12 [Translation, ribosomal structure and biogenesis]
- rpoC (STM4154): RNA polymerase, beta prime subunit [Transcription]
- rpsF (STM4391): 30S ribosomal subunit protein S6 [Translation, ribosomal structure and biogenesis]
- priB (STM4392): primosomal replication protein N [Replication, recombination and repair]
- rpsR (STM4393): 30S ribosomal subunit protein S18 [Translation, ribosomal structure and biogenesis]
- rplI (STM4394): 50S ribosomal subunit protein L9 [Translation, ribosomal structure and biogenesis]
